KDM5A (lysine demethylase 5A) (part 2 of 4)
Homo sapiens, GTRD 20.06

Method: at least one ChIP-seq meta-cluster of the factor in the promoter, -1000 to +100 bp from the transcription start site

Bound genes, continued:
ENSG00000204053, ENSG00000204055, ENSG00000204685, ENSG00000204860, ENSG00000205464, ENSG00000211829, ENSG00000212127, ENSG00000212541, ENSG00000213033, ENSG00000213087, ENSG00000213160, ENSG00000213204, ENSG00000213228, ENSG00000213438, ENSG00000213885, ENSG00000213888, ENSG00000214106, ENSG00000214283, ENSG00000214301, ENSG00000214347, ENSG00000214439, ENSG00000214533, ENSG00000215067, ENSG00000215154, ENSG00000215156,
ENSG00000215158, ENSG00000215447, ENSG00000215448, ENSG00000215464, ENSG00000215838, ENSG00000215878, ENSG00000218748, ENSG00000220347, ENSG00000220412, ENSG00000220614, ENSG00000220804, ENSG00000221990, ENSG00000223419, ENSG00000223473, ENSG00000223478, ENSG00000223508, ENSG00000223546, ENSG00000223559, ENSG00000223635, ENSG00000223653, ENSG00000223734, ENSG00000223745, ENSG00000223787, ENSG00000223797, ENSG00000223799,
ENSG00000224032, ENSG00000224043, ENSG00000224157, ENSG00000224302, ENSG00000224311, ENSG00000224337, ENSG00000224358, ENSG00000224441, ENSG00000224467, ENSG00000224479, ENSG00000224505, ENSG00000224616, ENSG00000224647, ENSG00000224786, ENSG00000224886, ENSG00000224897, ENSG00000224984, ENSG00000225112, ENSG00000225138, ENSG00000225205, ENSG00000225240, ENSG00000225259, ENSG00000225302, ENSG00000225506, ENSG00000225510,
ENSG00000225671, ENSG00000225720, ENSG00000225806, ENSG00000225813, ENSG00000225850, ENSG00000225880, ENSG00000225969, ENSG00000225975, ENSG00000225978, ENSG00000226055, ENSG00000226477, ENSG00000226659, ENSG00000226664, ENSG00000226853, ENSG00000226864, ENSG00000227492, ENSG00000227514, ENSG00000227540, ENSG00000227543, ENSG00000227682, ENSG00000227775, ENSG00000227842, ENSG00000228015, ENSG00000228124, ENSG00000228144,
ENSG00000228175, ENSG00000228238, ENSG00000228265, ENSG00000228274, ENSG00000228283, ENSG00000228293, ENSG00000228295, ENSG00000228327, ENSG00000228393, ENSG00000228432, ENSG00000228512, ENSG00000228639, ENSG00000228681, ENSG00000228702, ENSG00000228709, ENSG00000228782, ENSG00000228801, ENSG00000228872, ENSG00000228933, ENSG00000229064, ENSG00000229217, ENSG00000229299, ENSG00000229388, ENSG00000229539, ENSG00000229582,
ENSG00000229616, ENSG00000229652, ENSG00000229766, ENSG00000229988, ENSG00000230021, ENSG00000230091, ENSG00000230185, ENSG00000230216, ENSG00000230337, ENSG00000230400, ENSG00000230530, ENSG00000230658, ENSG00000230866, ENSG00000231304, ENSG00000231331, ENSG00000231547, ENSG00000231626, ENSG00000231770, ENSG00000231793, ENSG00000231827, ENSG00000231991, ENSG00000232065, ENSG00000232098, ENSG00000232104, ENSG00000232354,
ENSG00000232412, ENSG00000232465, ENSG00000232504, ENSG00000232542, ENSG00000233008, ENSG00000233170, ENSG00000233203, ENSG00000233352, ENSG00000233377, ENSG00000233509, ENSG00000233514, ENSG00000233547, ENSG00000233797, ENSG00000233885, ENSG00000233928, ENSG00000233937, ENSG00000234233, ENSG00000234494, ENSG00000234590, ENSG00000234680, ENSG00000234690, ENSG00000234782, ENSG00000235042, ENSG00000235166, ENSG00000235214,
ENSG00000235354, ENSG00000235619, ENSG00000235663, ENSG00000235790, ENSG00000235930, ENSG00000235944, ENSG00000236021, ENSG00000236164, ENSG00000236200, ENSG00000236269, ENSG00000236420, ENSG00000236519, ENSG00000236636, ENSG00000236677, ENSG00000237004, ENSG00000237021, ENSG00000237054, ENSG00000237298, ENSG00000237557, ENSG00000237722, ENSG00000237746, ENSG00000237864, ENSG00000237945, ENSG00000238045, ENSG00000238065,
ENSG00000238225, ENSG00000238287, ENSG00000238344, ENSG00000239523, ENSG00000239600, ENSG00000239969, ENSG00000240050, ENSG00000240535, ENSG00000240790, ENSG00000241146, ENSG00000241200, ENSG00000241690, ENSG00000241721, ENSG00000241888, ENSG00000242041, ENSG00000242073, ENSG00000242242, ENSG00000242337, ENSG00000242759, ENSG00000242814, ENSG00000243024, ENSG00000243479, ENSG00000244036, ENSG00000244039, ENSG00000244479,
ENSG00000244513, ENSG00000244879, ENSG00000245059, ENSG00000245322, ENSG00000245750, ENSG00000245768, ENSG00000245910, ENSG00000245958, ENSG00000246250, ENSG00000246560, ENSG00000246889, ENSG00000247199, ENSG00000247324, ENSG00000247699, ENSG00000248101, ENSG00000248275, ENSG00000248493, ENSG00000248503, ENSG00000248515, ENSG00000248668, ENSG00000248708, ENSG00000248740, ENSG00000248884, ENSG00000248925, ENSG00000249494,
ENSG00000249572, ENSG00000249650, ENSG00000249673, ENSG00000249745, ENSG00000249776, ENSG00000249898, ENSG00000249955, ENSG00000250231, ENSG00000250264, ENSG00000250299, ENSG00000250519, ENSG00000250634, ENSG00000250644, ENSG00000250666, ENSG00000250770, ENSG00000250914, ENSG00000250938, ENSG00000251111, ENSG00000251151, ENSG00000251298, ENSG00000251342, ENSG00000251363, ENSG00000251396, ENSG00000251445, ENSG00000251450,
ENSG00000251529, ENSG00000251569, ENSG00000252211, ENSG00000253013, ENSG00000253133, ENSG00000253236, ENSG00000253320, ENSG00000253346, ENSG00000253364, ENSG00000253445, ENSG00000253477, ENSG00000253603, ENSG00000253618, ENSG00000253633, ENSG00000253653, ENSG00000253695, ENSG00000253720, ENSG00000253917, ENSG00000254199, ENSG00000254275, ENSG00000254363, ENSG00000254483, ENSG00000254635, ENSG00000254678, ENSG00000254692,
ENSG00000254732, ENSG00000254735, ENSG00000254762, ENSG00000254791, ENSG00000254860, ENSG00000254886, ENSG00000254887, ENSG00000254929, ENSG00000255054, ENSG00000255073, ENSG00000255104, ENSG00000255121, ENSG00000255139, ENSG00000255146, ENSG00000255198, ENSG00000255213, ENSG00000255234, ENSG00000255254, ENSG00000255267, ENSG00000255292, ENSG00000255339, ENSG00000255432, ENSG00000255439, ENSG00000255471, ENSG00000255507,
ENSG00000255508, ENSG00000255513, ENSG00000255517, ENSG00000255663, ENSG00000255760, ENSG00000255835, ENSG00000255872, ENSG00000255992, ENSG00000256028, ENSG00000256073, ENSG00000256083, ENSG00000256100, ENSG00000256164, ENSG00000256206, ENSG00000256377, ENSG00000256407, ENSG00000256500, ENSG00000256566, ENSG00000256591, ENSG00000256632, ENSG00000256646, ENSG00000256742, ENSG00000256843, ENSG00000256861, ENSG00000256950,
ENSG00000256966, ENSG00000257052, ENSG00000257087, ENSG00000257135, ENSG00000257155, ENSG00000257275, ENSG00000257303, ENSG00000257433, ENSG00000257489, ENSG00000257526, ENSG00000257545, ENSG00000257582, ENSG00000257800, ENSG00000257921, ENSG00000258012, ENSG00000258168, ENSG00000258186, ENSG00000258311, ENSG00000258325, ENSG00000258384, ENSG00000258446, ENSG00000258457, ENSG00000258465, ENSG00000258529, ENSG00000258539,
ENSG00000258568, ENSG00000258633, ENSG00000258674, ENSG00000258677, ENSG00000258704, ENSG00000258752, ENSG00000258777, ENSG00000258790, ENSG00000258881, ENSG00000258924, ENSG00000258957, ENSG00000258982, ENSG00000258989, ENSG00000259053, ENSG00000259054, ENSG00000259059, ENSG00000259066, ENSG00000259088, ENSG00000259130, ENSG00000259132, ENSG00000259164, ENSG00000259167, ENSG00000259269, ENSG00000259288, ENSG00000259316,
ENSG00000259349, ENSG00000259467, ENSG00000259522, ENSG00000259577, ENSG00000259595, ENSG00000259628, ENSG00000259700, ENSG00000259784, ENSG00000259826, ENSG00000259843, ENSG00000259867, ENSG00000259943, ENSG00000260000, ENSG00000260018, ENSG00000260093, ENSG00000260101, ENSG00000260170, ENSG00000260219, ENSG00000260233, ENSG00000260274, ENSG00000260281, ENSG00000260285, ENSG00000260342, ENSG00000260352, ENSG00000260404,
ENSG00000260430, ENSG00000260469, ENSG00000260475, ENSG00000260498, ENSG00000260526, ENSG00000260537, ENSG00000260565, ENSG00000260572, ENSG00000260657, ENSG00000260669, ENSG00000260729, ENSG00000260735, ENSG00000260774, ENSG00000260778, ENSG00000260806, ENSG00000260874, ENSG00000260927, ENSG00000261002, ENSG00000261029, ENSG00000261067, ENSG00000261071, ENSG00000261130, ENSG00000261190, ENSG00000261202, ENSG00000261227,
ENSG00000261242, ENSG00000261303, ENSG00000261365, ENSG00000261369, ENSG00000261416, ENSG00000261423, ENSG00000261431, ENSG00000261459, ENSG00000261575, ENSG00000261717, ENSG00000261813, ENSG00000261832, ENSG00000261884, ENSG00000261886, ENSG00000262099, ENSG00000262304, ENSG00000262471, ENSG00000262481, ENSG00000262583, ENSG00000262587, ENSG00000262633, ENSG00000262660, ENSG00000262728, ENSG00000262879, ENSG00000262995,
ENSG00000263020, ENSG00000263063, ENSG00000263212, ENSG00000263307, ENSG00000263370, ENSG00000263809, ENSG00000263884, ENSG00000263958, ENSG00000264058, ENSG00000264070, ENSG00000264187, ENSG00000264300, ENSG00000264538, ENSG00000264630, ENSG00000264668, ENSG00000264772, ENSG00000264876, ENSG00000264920, ENSG00000265342, ENSG00000265401, ENSG00000265818, ENSG00000266036, ENSG00000266101, ENSG00000266473, ENSG00000266575,
ENSG00000266824, ENSG00000266904, ENSG00000266913, ENSG00000266933, ENSG00000266969, ENSG00000267001, ENSG00000267002, ENSG00000267022, ENSG00000267120, ENSG00000267140, ENSG00000267144, ENSG00000267178, ENSG00000267228, ENSG00000267261, ENSG00000267265, ENSG00000267280, ENSG00000267282, ENSG00000267321, ENSG00000267334, ENSG00000267340, ENSG00000267360, ENSG00000267383, ENSG00000267395, ENSG00000267416, ENSG00000267422,
ENSG00000267477, ENSG00000267552, ENSG00000267618, ENSG00000267676, ENSG00000267699, ENSG00000267740, ENSG00000267852, ENSG00000267858, ENSG00000268061, ENSG00000268107, ENSG00000268133, ENSG00000268163, ENSG00000268186, ENSG00000268266, ENSG00000268364, ENSG00000268400, ENSG00000268543, ENSG00000268750, ENSG00000268790, ENSG00000268797, ENSG00000268849, ENSG00000268858, ENSG00000268889, ENSG00000269009, ENSG00000269026,
ENSG00000269032, ENSG00000269054, ENSG00000269307, ENSG00000269388, ENSG00000269473, ENSG00000269476, ENSG00000269514, ENSG00000269533, ENSG00000269590, ENSG00000269646, ENSG00000269859, ENSG00000269921, ENSG00000269961, ENSG00000270024, ENSG00000270177, ENSG00000270200, ENSG00000270209, ENSG00000270316, ENSG00000270332, ENSG00000270344, ENSG00000270549, ENSG00000270587, ENSG00000270604, ENSG00000270605, ENSG00000270727,
ENSG00000270876, ENSG00000270982, ENSG00000271040, ENSG00000271086, ENSG00000271099, ENSG00000271138, ENSG00000271335, ENSG00000271380, ENSG00000271538, ENSG00000271543, ENSG00000271784, ENSG00000271849, ENSG00000271853, ENSG00000271855, ENSG00000271888, ENSG00000271918, ENSG00000271919, ENSG00000271977, ENSG00000271991, ENSG00000272006, ENSG00000272104, ENSG00000272145, ENSG00000272146, ENSG00000272162, ENSG00000272172,
ENSG00000272192, ENSG00000272195, ENSG00000272277, ENSG00000272459, ENSG00000272523, ENSG00000272525, ENSG00000272556, ENSG00000272617, ENSG00000272645, ENSG00000272647, ENSG00000272662, ENSG00000272663, ENSG00000272677, ENSG00000272693, ENSG00000272721, ENSG00000272741, ENSG00000272752, ENSG00000272772, ENSG00000272822, ENSG00000272853, ENSG00000272869, ENSG00000272894, ENSG00000272916, ENSG00000272917, ENSG00000272921,
ENSG00000272931, ENSG00000272933, ENSG00000272980, ENSG00000272994, ENSG00000273004, ENSG00000273049, ENSG00000273106, ENSG00000273154, ENSG00000273155, ENSG00000273217, ENSG00000273249, ENSG00000273269, ENSG00000273270, ENSG00000273297, ENSG00000273299, ENSG00000273345, ENSG00000273432, ENSG00000273571, ENSG00000273596, ENSG00000273628, ENSG00000273654, ENSG00000273674, ENSG00000273701, ENSG00000273734, ENSG00000273904,
ENSG00000274114, ENSG00000274197, ENSG00000274259, ENSG00000274321, ENSG00000274322, ENSG00000274430, ENSG00000274549, ENSG00000274605, ENSG00000274760, ENSG00000274915, ENSG00000274934, ENSG00000275198, ENSG00000275254, ENSG00000275294, ENSG00000275386, ENSG00000275625, ENSG00000275634, ENSG00000275645, ENSG00000275646, ENSG00000275674, ENSG00000276087, ENSG00000276302, ENSG00000276427, ENSG00000276784, ENSG00000276805,
ENSG00000276991, ENSG00000277108, ENSG00000277142, ENSG00000277460, ENSG00000277511, ENSG00000277524, ENSG00000277602, ENSG00000277782, ENSG00000277828, ENSG00000277830, ENSG00000278013, ENSG00000278773, ENSG00000278922, ENSG00000278952, ENSG00000278986, ENSG00000279048, ENSG00000279075, ENSG00000279114, ENSG00000279140, ENSG00000279212, ENSG00000279257, ENSG00000279259, ENSG00000279306, ENSG00000279310, ENSG00000279329,
ENSG00000279446, ENSG00000279491, ENSG00000279538, ENSG00000279539, ENSG00000279579, ENSG00000279584, ENSG00000279600, ENSG00000279613, ENSG00000279637, ENSG00000279641, ENSG00000279689, ENSG00000279691, ENSG00000279711, ENSG00000279799, ENSG00000279809, ENSG00000279835, ENSG00000279865, ENSG00000279879, ENSG00000279883, ENSG00000279901, ENSG00000279952, ENSG00000279988, ENSG00000280000, ENSG00000280046, ENSG00000280061,
ENSG00000280161, ENSG00000280187, ENSG00000280247, ENSG00000280277, ENSG00000280303, ENSG00000280331, ENSG00000280367, ENSG00000280422, ENSG00000280426, ENSG00000280440, ENSG00000280607, ENSG00000280671, ENSG00000280734, ENSG00000280778, ENSG00000280987, ENSG00000281010, ENSG00000281311, ENSG00000281348, ENSG00000281501, ENSG00000281808, ENSG00000281883, ENSG00000281941, ENSG00000282278, ENSG00000282501, ENSG00000282682,
ENSG00000282827, ENSG00000282836, ENSG00000282870, ENSG00000282995, ENSG00000283023, ENSG00000283052, ENSG00000283189, ENSG00000283208, ENSG00000283352, ENSG00000283515, ENSG00000283549, ENSG00000283563, ENSG00000283590, ENSG00000283695, ENTPD1-AS1, ENTPD3-AS1, ENTPD5, ENTPD6, ENTR1, ENTREP3, ENY2, EOGT, EOLA1, EOLA1-DT, EOLA2,
EOLA2-DT, EP400, EP400P1, EPB41L4A-DT, EPB41L4B, EPC2, EPCAM, EPCIP-AS1, EPG5, EPHA7, EPHB3, EPHB4, EPHX3, EPIC1, EPM2AIP1, EPN1, EPN2, EPRS1, EPS15-AS1, EPS8, ERAL1, ERBB2, ERBB3, ERBIN, ERC1,
ERCC1, ERCC2, ERCC3, ERCC4, ERCC5, ERCC6L2, ERCC6L2-AS1, ERCC8, ERF, ERFE, ERG28, ERGIC2, ERGIC3, ERH, ERI1, ERI2, ERI3, ERLEC1, ERLIN1, ERLIN2, ERMARD, ERN1, ERO1B, ERP29, ERP44,
ERV3-1, ERVK3-1, ESCO2, ESF1, ESPL1, ESR2, ESRRA, ESRRB, ESS2, ESYT1, ETAA1, ETF1, ETFA, ETFBKMT, ETFDH, ETFRF1, ETNK1, ETNK1-DT, ETNK2, ETS1, ETV1, ETV3, ETV5, EVI5, EVI5L,
EWSR1, EXD1, EXD2, EXD3, EXO1, EXO5, EXOC1, EXOC2, EXOC3, EXOC4, EXOC5, EXOC6B, EXOC7, EXOC8, EXOG, EXOSC1, EXOSC10, EXOSC2, EXOSC3, EXOSC4, EXOSC5, EXOSC6, EXOSC7, EXOSC8, EXOSC9,
EXT2, EXTL2, EXTL3, EYA3, F10, F11R, F12, F8, FAABTP, FAAH, FAAP100, FAAP20, FAAP24, FADD, FADS1, FADS2, FAF1, FAF2, FAF2P1, FAHD1, FAHD2A, FAM110B, FAM111A, FAM114A2, FAM117A,
FAM117B, FAM120AOS, FAM120B, FAM133B, FAM133GP, FAM135A, FAM13B, FAM149B1, FAM151B-DT, FAM156A, FAM161A, FAM161B, FAM162A, FAM168A, FAM168B, FAM169A, FAM174A, FAM174A-DT, FAM174B, FAM174C, FAM185A, FAM187A, FAM193A, FAM193B, FAM204A,
FAM216A, FAM218A, FAM219B, FAM21EP, FAM220A, FAM222A, FAM222B, FAM225A, FAM227A, FAM227B, FAM228B, FAM229B, FAM234A, FAM234B, FAM239C, FAM24B, FAM32A, FAM47E, FAM47E-STBD1, FAM66C, FAM76B, FAM81A, FAM86C1P, FAM86C2P, FAM86DP,
FAM86EP, FAM86FP, FAM86HP, FAM86JP, FAM86KP, FAM91A1, FAN1, FANCA, FANCB, FANCD2, FANCG, FANCI, FANCM, FANK1, FARS2, FARSA, FARSB, FASTK, FASTKD1, FASTKD2, FASTKD3, FASTKD4, FASTKD5, FAT1, FAU,
FBF1, FBH1, FBN2, FBN3, FBRS, FBXL12, FBXL13, FBXL17, FBXL18, FBXL19, FBXL19-AS1, FBXL2, FBXL20, FBXL5, FBXL6, FBXL7, FBXL8, FBXL9P, FBXO15, FBXO16, FBXO17, FBXO21, FBXO22, FBXO24, FBXO25,
FBXO28, FBXO3, FBXO31, FBXO33, FBXO36, FBXO38, FBXO4, FBXO42, FBXO43, FBXO45, FBXO46, FBXO48, FBXO7, FBXO8, FBXO9, FBXW11, FBXW2, FBXW5, FBXW7, FBXW8, FBXW9, FCF1, FCHSD2, FCSK, FDFT1,
FDPS, FDX2, FDXACB1, FDXR, FEM1A, FEM1B, FEN1, FER, FERMT2, FERRY3, FGD5-AS1, FGD6, FGF18, FGF19, FGF7, FGFR1, FGFR1OP2, FGGY, FH, FHIP1B, FHIT, FHL1P1, FHL3, FIBP, FICD,
FIG4, FIGN, FIGNL1, FIP1L1, FIRRE, FIRRM, FIS1, FITM2, FIZ1, FKBP10, FKBP14, FKBP15, FKBP1A, FKBP2, FKBP3, FKBP8, FKBPL, FKTN, FKTN-AS1, FLAD1, FLCN, FLII, FLJ30679, FLNB, FLNC-AS1,
FLT3LG, FLVCR2-AS1, FLYWCH1, FMC1, FMC1-LUC7L2, FMNL1, FMNL2, FMO4, FN3KRP, FNBP1, FNBP4, FNDC1-AS1, FNDC3A, FNIP1, FNTA, FNTB, FO704657.1, FOXA1, FOXA3, FOXJ2, FOXJ3, FOXK2, FOXM1, FOXO4, FOXP1,
FOXRED1, FOXRED2, FPGS, FRA10AC1, FRAT2, FRG1, FRG1-DT, FRG1BP, FRG1CP, FRG1FP, FRG1HP, FRG1JP, FRMD8, FRS2, FRS3, FRY, FSAF1, FSD1, FSIP1, FST, FTCDNL1, FTH1, FTO, FTSJ1, FTSJ3,
FUBP1, FUBP3, FUNDC2, FUT8, FUZ, FXR1, FXYD6, FYCO1, FYRD1, FYTTD1, FZR1, G2E3, G3BP2, G6PC3, G6PD, GABARAP, GABARAPL2, GABPA, GABPB1, GABPB2, GABRR3, GAD1, GADD45GIP1, GAGE13, GAK,
GALC, GALE, GALK1, GALK2, GALM, GALNS, GALNT10, GALNT14, GALNT4, GALNT7, GALT, GAN, GANAB, GANC, GAPDHP54, GAPVD1, GAR1, GAR1-DT, GARIN5A, GARIN5B, GARS1, GART, GAS2, GAS5, GATAD1,
GATAD2B, GATB, GATC, GATD1, GATD1-DT, GATM, GBA1, GBA1LP, GBA2, GBF1, GCA, GCAT, GCAWKR, GCC1, GCC2, GCDH, GCFC2, GCN1, GCNT2, GCSAML, GDAP1, GDAP2, GDE1, GDF5, GDF9,
GDI1, GDI2, GDPD1, GDPGP1, GEMIN2, GEMIN4, GEMIN5, GEMIN6, GEMIN7, GEMIN8, GEN1, GET1, GET3, GET4, GFER, GFI1B, GFM1, GFM2, GFOD3P, GFUS, GGA1, GGA2, GGA3, GGCT, GGCX,
GGH, GGNBP2, GGPS1, GGT1, GH1, GHDC, GHITM, GHRHR, GHRL, GID4, GID8, GIHCG, GIN1, GINM1, GINS1, GINS2, GINS3, GINS4, GIPC2, GIRGL, GIT1, GIT2, GLA, GLB1, GLB1L,
GLCE, GLDC, GLE1, GLG1, GLI1, GLI3, GLI4, GLIPR1L2, GLIPR2, GLMP, GLO1, GLOD4, GLRX3, GLRX5, GLS2, GLT8D1, GLT8D2, GLTC1, GLUD1, GLUD1P2, GLUD1P3, GLYCTK, GLYR1, GMCL1, GMEB1,
GMEB2, GMFB, GMNN, GMPPA, GMPPB, GMPR2, GNA12, GNA14, GNA15, GNAI1, GNAI2, GNAI3, GNAS, GNB1, GNB1-DT, GNB1L, GNB2, GNB5, GNE, GNL1, GNL2, GNL3, GNL3L, GNPAT, GNPDA2,
GNPTG, GNRHR2, GNS, GOLGA1, GOLGA2, GOLGA2P5, GOLGA3, GOLGA4, GOLGA5, GOLGA7, GOLGB1, GOLIM4, GOLM2, GOLPH3L, GOLT1A, GOLT1B, GON4L, GON7, GOPC, GORAB, GORAB-AS1, GORASP1, GORASP2, GOSR1, GOSR2,
GOT1, GOT1-DT, GOT2, GPAA1, GPALPP1, GPAM, GPANK1, GPAT4, GPATCH11, GPATCH2, GPATCH2L, GPATCH3, GPATCH4, GPATCH8, GPBP1, GPBP1L1, GPD1L, GPHN, GPHRA, GPHRB, GPKOW, GPLD1, GPN1, GPN2, GPN3,
GPR107, GPR108, GPR137, GPR137B, GPR150, GPR155, GPR160, GPR162, GPR173, GPR180, GPR19, GPR37, GPR62, GPR89P, GPRASP3, GPRC5A, GPRC5B, GPRC5C, GPRIN1, GPRIN2, GPS1, GPS2, GPSM3, GPT2, GPX8,
GRAMD2B, GRB2, GREB1, GRIN2A, GRIP1, GRIP2, GRIPAP1, GRK4, GRK5, GRK6, GRN, GRP, GRPEL1, GRPEL2, GRSF1, GRWD1, GSAP, GSE1, GSK3A, GSKIP, GSPT1, GSR, GSTA6P, GSTCD, GSTO2,
GSTZ1, GTF2A1, GTF2A1-AS1, GTF2A2, GTF2B, GTF2E1, GTF2F1, GTF2F2, GTF2H1, GTF2H2C, GTF2H3, GTF2H4, GTF2H5, GTF2I, GTF2IP12, GTF2IRD1P1, GTF3C1, GTF3C2, GTF3C2-AS2, GTF3C3, GTF3C4, GTF3C5, GTF3C6, GTPBP1, GTPBP2,
GTPBP3, GTPBP4, GTPBP8, GTSE1, GTSE1-DT, GUCA2B, GUCD1, GUCY2GP, GUF1, GUK1, GUSB, GUSBP1, GUSBP11, GUSBP2, GVQW3, GYS1, GZF1, GZMOP, H1-10, H1-5, H2AC11, H2AC16, H2AC17, H2AZ1, H2AZ2,
H2AZ2-DT, H2BC12, H2BC14, H2BC16P, H2BC17, H2BC26, H2BC6, H3-3B, H3C10, H3C12, H4C16, H4C4, HACD2, HACE1, HACL1, HADHA, HADHB, HAGH, HAPLN1, HAPSTR1, HAR1B, HARBI1, HARS1, HARS2, HAS3,
HASPIN, HAT1, HAUS1, HAUS2, HAUS3, HAUS5, HAUS5-DT, HAUS7, HAUS8, HAVCR2, HAX1, HBP1, HBS1L, HCFC1, HCFC1R1, HCFC2, HCG15, HCG18, HCG25, HCP5, HDAC1, HDAC10, HDAC11, HDAC4, HDAC4-AS1,
HDAC5, HDAC6, HDAC8, HDDC3, HDGF, HDHD2, HDHD3, HDHD5, HDHD5-AS1, HDIP1, HDLBP, HEATR1, HEATR5A, HEATR5A-DT, HEATR5B, HEATR6, HECTD1, HECTD2, HECTD3, HECTD4, HEIH, HELLS, HELQ, HEMK1, HEMK2,
HENMT1, HERC3, HERC4, HERC5, HERPUD1, HERPUD2, HERPUD2-AS1, HEXA, HEXA-AS1, HEXB, HEXD, HEXIM1, HEXIM2, HEY1, HGH1, HGS, HIBADH, HIBCH, HID1-AS1, HIF1A, HIF1AN, HIGD2A, HIGD2B, HIKESHI, HILPDA,
HILPDA-AS1, HINFP, HINT1, HINT2, HINT3, HIPK1, HIPK1-AS1, HIRA, HIRIP3, HIST1H3B, HIVEP1, HJURP, HKDC1, HLA-A, HLTF-AS1, HM13, HMBOX1, HMBS, HMG20A, HMGB1, HMGB2, HMGB3, HMGB3P22, HMGCL, HMGCR,
HMGCS1, HMGN1, HMGN1P23, HMGN2, HMGN4, HMGXB3, HMGXB4, HMMR, HMOX2, HNRNPA0, HNRNPA1, HNRNPAB, HNRNPC, HNRNPD, HNRNPDL, HNRNPF, HNRNPH2, HNRNPK, HNRNPL, HNRNPLL, HNRNPR, HNRNPUL1, HNRNPUL2, HNRNPUL2-BSCL2, HOMER2,
HOOK2, HOPX, HOXA5, HOXA6, HOXB3, HOXC10, HPF1, HPRT1, HPS1, HPS4, HPS5, HPS6, HROB, HS2ST1, hsa-mir-423, HSBP1, HSCB, HSD11B1L, HSD17B1, HSD17B1-AS1, HSD17B10, HSD17B12, HSD17B14, HSD17B4, HSD17B6,
HSD17B8, HSF1, HSF2BP, HSP90AA1, HSP90AB1, HSP90B1, HSPA12A, HSPA13, HSPA14, HSPA1B, HSPA4, HSPA4L, HSPA5, HSPA5-DT, HSPA6, HSPA8, HSPA9, HSPB6, HSPB9, HSPBAP1, HSPBP1, HSPD1, HSPE1, HSPE1-MOB4, HSPH1,
HTATSF1, HTD2, HTR1E, HTRA2, HTT, HTT-AS, HUS1, HYAL2, HYAL3, HYCC2, HYKK, HYOU1, HYPK, IARS1, IBA57, IBA57-DT, IBTK, ICA1L, ICAM5, ICE1, ICE2, ID2, ID2-AS1, IDE, IDH1,
IDH1-AS1, IDH3A, IDH3B, IDH3G, IDI1, IDUA, IER2, IER3IP1, IER5L, IFI16, IFI27L1, IFI35, IFITM9P, IFRD1, IFRD2, IFT122, IFT140, IFT172, IFT20, IFT22, IFT38, IFT43, IFT46, IFT52, IFT54,
IFT56, IFT70A, IFT70B, IFT74, IFT80, IFT81, IFTAP, IGDCC3, IGDCC4, IGF2R, IGFBP3, IGFL2, IGFLR1, IGHMBP2, IGHV1-45, IGKC, IGLC5, IGLJ7, IGLV2-33, IGLV4-69, IGSF9, IHH, IK, IKBIP, IKBKB,
IKBKB-DT, IKBKG, IKZF2, IKZF4, IKZF5, IL10RB, IL13RA2, IL17RD, IL18R1, IL1R1, IL23A, IL4I1, IL5, ILF2, ILF3, ILF3-DT, ILK, ILKAP, ILRUN, ILRUN-AS1, IMMP1L, IMMP2L, IMMT, IMP3, IMP4,
IMPA1, IMPACT, IMPDH2, INAFM1, INCENP, ING1, ING3, ING4, ING5, INHBA, INIP, INKA1, INKA2, INKA2-AS1, INO80, INO80B, INO80B-WBP1, INO80C, INO80D, INO80E, INPP5B, INPP5K, INSIG2, INTS1, INTS11,
INTS12, INTS13, INTS14, INTS15, INTS2, INTS3, INTS4, INTS5, INTS6, INTS6-AS1, INTS7, INTS8, INTS9, INTU, INVS, IPO11, IPO13, IPO4, IPO5, IPO7, IPO8, IPO9, IPO9-AS1, IPPK, IQANK1,
IQCB1, IQCC, IQCE, IQCF2, IQCH, IQCH-AS1, IQCJ, IQCJ-SCHIP1, IQCK, IQGAP3, IQSEC1, IRAG1-AS1, IRAK1BP1, IREB2, IRF2BP1, IRF3, IRGM, IRGQ, IRX3, IRX6, ISCA1, ISCU, ISG20L2, ISLR2, ISOC2,
IST1, ISY1, ISY1-RAB43, ITCH, ITFG2, ITFG2-AS1, ITGA10, ITGA2B, ITGA3, ITGA5, ITGA6, ITGA7, ITGA9, ITGAE, ITGB1BP1, ITGB3BP, ITGB4, ITGB5, ITGB6, ITPA, ITPKC, ITPR1, ITPR1-DT, ITPRIP, ITSN1,
ITSN2, IVD, IWS1, IZUMO1, IZUMO4, JADE1, JAG1, JAGN1, JAM3, JARID2, JMJD4, JMJD6, JMJD8, JMY, JOSD1, JOSD2, JPT1, JPX, JRK, JSRP1, JTB, JTB-DT, JUN, JUP, KANK1,
KANSL1, KANSL1-AS1, KANSL2, KARS1, KAT14, KAT2A, KAT5, KAT6A, KAT6B, KAT7, KAT8, KATNAL1, KATNB1, KATNBL1, KATNIP, KBTBD11-OT1, KBTBD3, KBTBD4, KBTBD6, KBTBD6-DT, KBTBD7, KBTBD8, KCNB1, KCNC3, KCND1,
KCNE1, KCNH1, KCNIP2-AS1, KCNJ11, KCNJ15, KCNK17, KCNK9, KCNN2, KCNN3, KCNQ1OT1, KCTD10, KCTD15, KCTD16, KCTD2, KCTD20, KCTD21, KCTD21-AS1, KCTD3, KCTD5, KCTD7, KCTD9, KDELR2, KDF1, KDM1A, KDM2A,
KDM2B, KDM4A, KDM4C, KDM4D, KDM5A, KDM5B, KDM5C, KDM5D, KDM8, KDSR, KEAP1, KGD4, KHDC4, KHK, KHNYN, KIAA0319L, KIAA0586, KIAA0753, KIAA0825, KIAA1143, KIAA1191, KIAA1328, KIAA1586, KIAA1671, KIAA1958
